# atrial cardiac muscle tissue morphogenesis (GO:0055009)

Organism: Mus musculus
Source: miEAA, GO Annotations indirect mature

microRNAs (4):
mmu-miR-124-3p, mmu-miR-1a-3p, mmu-miR-181a-5p, mmu-miR-200c-3p
